# Abnormality of upper lip vermillion

Organism: Homo sapiens
Source: Human Phenotype Ontology gene annotations
Further genes annotated only to more specific terms: 499

An abnormality of the vermilion border, the sharp demarcation between the lip (red colored) and the adjacent normal skin.

Genes with this phenotype in their diseases (3):
- SATB2 (SATB homeobox 2): SATB2-associated syndrome due to a chromosomal rearrangement (ORPHA:251028, occasional)
- YY1 (YY1 transcription factor): Gabriele-de Vries syndrome (ORPHA:506358, frequent)
- SSR4 (signal sequence receptor subunit 4): SSR4-CDG (ORPHA:370927, very frequent)

Identifier: HP:0011339
Parent terms: is a Abnormal upper lip morphology
Child terms with annotated genes: Thick upper lip vermilion (29); Thin upper lip vermilion (348); Exaggerated cupid's bow (46); Absent cupid's bow (4); Everted upper lip vermilion (26); Tented upper lip vermilion (126); U-Shaped upper lip vermilion (9)
